Organism: Homo sapiens
Source: ChEA3 tissue library, osteoblast
Content: genes co-expressed with the factor in samples of this tissue

Co-expressed genes (300):
RNF169, TULP4, AC000367.1, ZNF652, DENND4C, BICC1, ZBTB20, USP9X, ZNF484, VPS13C, ADGB, KIAA0825, EIF2S3, ATG2B, PHF3, TCP11L2, ANKRD36C, TNRC6B, MGA, ERCC6L2, LRBA, BLTP1, RP11-484L7.2, RC3H1, ZBED6,
UBR5, SLC30A7, RB1CC1, RICTOR, TNPO1P1, SHPRH, ICA1L, ZNF490, NOTCH2NLA, SHOC1, HERC1, RP11-613M10.8, KANSL1L, MAPK9, DSE, ACAP2, HIPK3, PALS2, ATL3, TBL1XR1, ZNF808, ARHGAP12, SMG1P3, POU2F1, TAS2R30,
ANGEL2, ZNF805, HECA, DSEL, AP000769.1, RP11-144O23.22, ZNF782, GDAP2, KLHL11, RP11-453N18.1, POFUT3, RP11-430H12.2, TRPM7, ZNF141, CCDC171, RP11-1264N5.1, EYA1, FRS2, CACUL1, PAPOLG, BRWD1, ZYG11B, SMG1P1, BIRC6, MTRNR2L13,
KIF27, XRN1, MTRNR2L12, ERBIN, RP11-162A12.3, RIMKLBP2, AC092881.1, HLA-DPB2, DYNC2H1, BAZ2B, VNN3P, TDRD3, AP000857.2, OR3D1P, RPS3AP42, RPS26P5, AC083875.2, N4BP2, RP11-2J18.1, TRAPPC2P2, AL358113.1, NFU1P2, RP11-170N16.2, AC093084.1, PRDM5,
RSU1P3, RLIM, EIF4E2P1, OMG, RP11-673D15.7, H2AC4, AC004945.1, ANKRD36, SETX, FNIP1, AC069063.2, TMEM14EP, TTC34, CHCHD4P5, ZNF717, RP11-21M7.2, RP11-277I20.2, TIGD1, CPLANE1, IL7, SLC25A47P1, KLHL24, SNRPGP18, PCM1, KCNJ13,
RP11-81B10.2, RP11-124L9.1, POU5F2, CTD-2008O4.1, DNAH7, FBXL4, GCSAML, H2AC21, ZNF442, VPS13D, MKRN5P, HSBP1P1, SLCO4C1, ZNF451, GPATCH2, H4C4, LRIG2, FAM133CP, ZNF121, RP11-687F6.4, STON2, RP1-27C22.1, MTRNR2L10, PIAS2, H1-5,
ZNF557, NIP7P3, TENM4, KDM5A, RP11-393I2.2, RIMBP3C, FOXP1, RP11-43D4.2, APLF, ANAPC10P1, CTB-20D2.1, RP4-777G9.1, ELOBP4, APOBEC4, RAB37, H2BC10, RP11-768G7.1, H2BC13, RP11-5N19.3, DUTP7, RPL21P23, AC005086.3, RP11-272L13.4, HLA-Z, SEPTIN7P6,
AC096921.2, B3GAT1, RP11-475D10.5, RBM15, RP11-410C4.2, ZBTB44, OR12D3, PRR13P1, ZNF460, RP11-317B17.4, RP11-3K24.3, AC004076.9, RPS4XP5, RP11-180I4.1, MTRNR2L1, PLCG2, PHB1P2, SPG11, ZBTB37, B3GALNT1P1, USP34, DYNAP, FMO3, ZNF236, MARK2P8,
HSPD1P11, ALMS1, RP11-603K19.1, ATM, SNX13, RP11-157K17.5, MTCYBP32, KMT2C, GNG10P1, GPR137C, RP11-176H8.1, RP11-19G24.2, EVI2A, TRIM17, RP11-201O14.1, CTB-159G17.4, DDX3P2, SEBOX, TRIM33, BTBD18, KCND2, RP11-320P11.1, STX17, ILF2P1, ZNF264,
DIP2C-AS1, RBMS3, TMEM33, PABPC1P11, EPC1, CCDC7, HAPSTR1, DMXL1, USH2A, ZSCAN23, DST, TAS2R9, ANKRD44, SPATA31G1, RP3-509L4.3, BLID, GPR22, CEP85L, RPL36AP48, GGNBP1, TAS2R64P, UHRF2P1, CEP162, RTL1, NBAS,
KRT18P12, RP11-530N7.2, VCPIP1, TATDN1P1, INSR, MIER1, STXBP4, CTC-527H23.1, POMK, RP1-102G20.4, DDX18P5, ATP8A2P2, RP11-420B22.2, H2BC3, RP11-795J1.2, DYRK1A, LRRTM2, H4C5, RPSAP57, TECRL, STXBP5, AP004290.1, SNX2P2, RP1-34B20.21, CTA-298G8.2,
CYP46A1, GPC6, ANKRD36B, SLC1A6, ZNF426, PSAPL1, JMJD1C, BNC2, USF3, AC016549.1, BMS1P22, LHFPL5, H1-4, TRIM2, ZNF91, ANKAR, PYGO1, JMY, TAS2R13, RPL18P10, DPY19L1P1, H4C6, ARID2, LSM1P1, RPS16P5

Transcription factor: ZFX (zinc finger protein X-linked)
